RNA binding (GO:0003723) (part 2 of 2)
Homo sapiens, miEAA, GO Annotations indirect mature

microRNAs, continued:
hsa-miR-15b-5p, hsa-miR-1185-2-3p, hsa-miR-558, hsa-miR-4671-3p, hsa-miR-3613-3p, hsa-miR-493-3p, hsa-miR-4524b-3p, hsa-miR-601, hsa-miR-4423-3p, hsa-miR-4458, hsa-miR-6090, hsa-miR-194-5p, hsa-miR-6745, hsa-miR-519e-3p, hsa-miR-1203, hsa-miR-20b-5p, hsa-miR-149-3p, hsa-miR-6888-3p, hsa-miR-4524b-5p, hsa-miR-155-3p, hsa-miR-1227-3p, hsa-miR-4658, hsa-miR-548am-3p, hsa-miR-550a-5p, hsa-miR-4518,
hsa-miR-5008-5p, hsa-miR-4311, hsa-miR-3177-3p, hsa-miR-6134, hsa-miR-6840-5p, hsa-miR-221-5p, hsa-miR-4503, hsa-miR-6836-5p, hsa-miR-6813-3p, hsa-miR-607, hsa-miR-4641, hsa-miR-223-3p, hsa-miR-4322, hsa-miR-361-3p, hsa-miR-758-3p, hsa-miR-202-5p, hsa-miR-137-3p, hsa-miR-377-3p, hsa-miR-6715b-3p, hsa-miR-3674, hsa-miR-4715-3p, hsa-miR-4785, hsa-miR-151b, hsa-miR-3160-3p, hsa-miR-3169,
hsa-miR-6507-5p, hsa-miR-6796-5p, hsa-miR-1827, hsa-miR-211-3p, hsa-miR-1258, hsa-miR-145-3p, hsa-miR-4666a-5p, hsa-miR-6505-3p, hsa-miR-142-3p, hsa-miR-378a-5p, hsa-miR-1538, hsa-miR-643, hsa-miR-3529-5p, hsa-miR-320b, hsa-miR-561-3p, hsa-miR-6817-3p, hsa-miR-3614-5p, hsa-miR-3143, hsa-miR-4732-5p, hsa-miR-1287-3p, hsa-miR-548av-5p, hsa-miR-3672, hsa-miR-33a-3p, hsa-miR-378e, hsa-miR-578,
hsa-miR-4687-5p, hsa-miR-1226-5p, hsa-miR-548bb-5p, hsa-miR-548ay-3p, hsa-miR-1251-3p, hsa-miR-4479, hsa-miR-4634, hsa-miR-1909-3p, hsa-miR-5586-3p, hsa-miR-6720-5p, hsa-miR-106b-5p, hsa-miR-6508-3p, hsa-miR-323a-5p, hsa-miR-562, hsa-miR-154-5p, hsa-miR-625-3p, hsa-miR-1298-3p, hsa-miR-711, hsa-miR-133b, hsa-miR-3620-3p, hsa-miR-3151-3p, hsa-miR-4445-5p, hsa-miR-202-3p, hsa-miR-376a-5p, hsa-miR-16-1-3p,
hsa-miR-4286, hsa-miR-214-3p, hsa-miR-3129-5p, hsa-miR-4781-5p, hsa-miR-653-5p, hsa-miR-520f-5p, hsa-miR-6777-5p, hsa-miR-1323, hsa-miR-614, hsa-miR-543, hsa-miR-4659b-3p, hsa-miR-6829-3p, hsa-miR-365b-5p, hsa-miR-3663-5p, hsa-miR-5689, hsa-miR-145-5p, hsa-miR-526a-5p, hsa-miR-98-3p, hsa-miR-1468-3p, hsa-miR-3620-5p, hsa-miR-6866-5p, hsa-miR-4421, hsa-miR-4517, hsa-miR-4326, hsa-miR-30a-3p,
hsa-miR-4758-5p, hsa-miR-7-2-3p, hsa-miR-212-3p, hsa-miR-1292-3p, hsa-miR-6824-3p, hsa-miR-15b-3p, hsa-miR-4510, hsa-miR-190a-5p, hsa-miR-8072, hsa-miR-5581-5p, hsa-miR-1305, hsa-miR-5687, hsa-miR-6073, hsa-miR-383-3p, hsa-miR-3615, hsa-miR-548at-5p, hsa-miR-23a-5p, hsa-miR-4750-3p, hsa-miR-18a-3p, hsa-miR-34b-5p, hsa-miR-4797-3p, hsa-miR-6893-5p, hsa-miR-6781-5p, hsa-miR-1539, hsa-let-7g-3p,
hsa-miR-376c-5p, hsa-miR-2052, hsa-miR-6511a-3p, hsa-miR-1228-3p, hsa-miR-378i, hsa-miR-497-3p, hsa-miR-4294, hsa-miR-339-5p, hsa-miR-3921, hsa-miR-6814-5p, hsa-miR-6881-5p, hsa-miR-6880-5p, hsa-miR-424-3p, hsa-miR-4263, hsa-miR-766-3p, hsa-miR-491-3p, hsa-miR-6726-3p, hsa-miR-6746-3p, hsa-let-7e-5p, hsa-miR-8084, hsa-miR-128-3p, hsa-miR-432-5p, hsa-miR-4253, hsa-miR-548l, hsa-miR-5011-5p,
hsa-miR-4424, hsa-miR-3074-3p, hsa-miR-4685-5p, hsa-miR-4782-5p, hsa-miR-625-5p, hsa-miR-4520-3p, hsa-miR-3940-3p, hsa-miR-216b-5p, hsa-miR-6869-5p, hsa-miR-4315, hsa-miR-6789-5p, hsa-miR-6759-5p, hsa-miR-6721-5p, hsa-miR-140-3p, hsa-miR-6841-3p, hsa-miR-4742-5p, hsa-miR-548az-5p, hsa-miR-130b-3p, hsa-miR-1182, hsa-miR-4427, hsa-miR-450b-5p, hsa-miR-92b-5p, hsa-miR-7159-3p, hsa-miR-329-5p, hsa-miR-4509,
hsa-miR-4789-3p, hsa-miR-200c-5p, hsa-miR-2909, hsa-miR-9500, hsa-miR-6736-3p, hsa-miR-380-5p, hsa-miR-3135a, hsa-miR-3650, hsa-miR-4429, hsa-miR-7112-3p, hsa-miR-6828-3p, hsa-miR-631, hsa-miR-3606-5p, hsa-miR-6775-3p, hsa-miR-3664-5p, hsa-miR-6738-3p, hsa-miR-371a-3p, hsa-miR-3126-3p, hsa-miR-592, hsa-miR-6774-5p, hsa-miR-7108-5p, hsa-miR-369-5p, hsa-miR-6750-5p, hsa-miR-4680-3p, hsa-miR-4309,
hsa-miR-3649, hsa-miR-8085, hsa-miR-4507, hsa-miR-4766-5p, hsa-miR-4475, hsa-miR-4742-3p, hsa-miR-154-3p, hsa-miR-939-5p, hsa-miR-605-5p, hsa-miR-658, hsa-miR-7515, hsa-miR-509-5p, hsa-miR-204-5p, hsa-miR-4709-3p, hsa-miR-323b-3p, hsa-miR-6069, hsa-miR-4319, hsa-miR-7153-5p, hsa-miR-10a-3p, hsa-miR-326, hsa-miR-2276-3p, hsa-miR-2467-5p, hsa-miR-513a-3p, hsa-miR-4679, hsa-miR-218-2-3p,
hsa-miR-663a, hsa-miR-383-5p, hsa-miR-6742-5p, hsa-miR-5681a, hsa-miR-429, hsa-miR-409-5p, hsa-miR-4436b-5p, hsa-miR-4777-3p, hsa-miR-1236-3p, hsa-miR-7973, hsa-miR-6864-5p, hsa-miR-6834-5p, hsa-miR-1277-3p, hsa-miR-5583-3p, hsa-miR-5739, hsa-miR-3935, hsa-miR-10b-5p, hsa-miR-198, hsa-miR-6840-3p, hsa-miR-5692a, hsa-miR-3168, hsa-miR-1236-5p, hsa-miR-1205, hsa-miR-6780a-3p, hsa-miR-6786-5p,
hsa-miR-518d-3p, hsa-miR-5091, hsa-miR-105-5p, hsa-miR-5585-5p, hsa-miR-877-3p, hsa-miR-4795-5p, hsa-miR-1179, hsa-miR-876-5p, hsa-miR-1245b-3p, hsa-miR-6862-5p, hsa-miR-626, hsa-miR-372-3p, hsa-miR-548ao-5p, hsa-miR-378h, hsa-miR-4733-3p, hsa-miR-1238-3p, hsa-miR-7114-3p, hsa-miR-4798-3p, hsa-miR-7110-5p, hsa-miR-3682-5p, hsa-miR-1825, hsa-miR-30c-2-3p, hsa-miR-1180-5p, hsa-miR-6515-3p, hsa-miR-8083,
hsa-miR-642a-5p, hsa-miR-588, hsa-miR-5582-5p, hsa-miR-3191-3p, hsa-miR-1233-5p, hsa-miR-3166, hsa-miR-3198, hsa-miR-7851-3p, hsa-miR-100-3p, hsa-miR-34c-3p, hsa-miR-363-5p, hsa-miR-4482-5p, hsa-miR-6811-3p, hsa-miR-331-5p, hsa-miR-3133, hsa-miR-4675, hsa-miR-5705, hsa-miR-362-5p, hsa-miR-6799-3p, hsa-miR-23c, hsa-miR-1250-3p, hsa-miR-5690, hsa-miR-3192-5p, hsa-miR-6891-3p, hsa-miR-8071,
hsa-miR-509-3p, hsa-miR-6812-5p, hsa-miR-337-5p, hsa-miR-218-5p, hsa-miR-3200-3p, hsa-miR-6833-3p, hsa-miR-6888-5p, hsa-miR-5704, hsa-miR-4659a-3p, hsa-miR-518f-3p, hsa-miR-3200-5p, hsa-miR-411-3p, hsa-miR-6757-5p, hsa-miR-302f, hsa-miR-4790-3p, hsa-miR-377-5p, hsa-miR-6849-3p, hsa-miR-3908, hsa-miR-6732-3p, hsa-miR-6514-5p, hsa-miR-6895-3p, hsa-miR-4797-5p, hsa-miR-642b-3p, hsa-miR-629-3p, hsa-miR-6502-5p,
hsa-miR-6788-5p, hsa-miR-6833-5p, hsa-miR-6511a-5p, hsa-miR-597-3p, hsa-miR-6737-5p, hsa-miR-642a-3p, hsa-miR-186-3p, hsa-miR-7162-5p, hsa-miR-6501-3p, hsa-miR-6729-3p, hsa-miR-7155-5p, hsa-miR-4521, hsa-miR-6882-5p, hsa-miR-4764-5p, hsa-miR-532-3p, hsa-miR-4435, hsa-miR-4649-3p, hsa-miR-3925-3p, hsa-miR-7843-3p, hsa-miR-920, hsa-miR-378a-3p, hsa-miR-379-5p, hsa-miR-599, hsa-miR-382-3p, hsa-miR-520g-3p,
hsa-miR-874-3p, hsa-miR-5197-5p, hsa-miR-4500, hsa-miR-4764-3p, hsa-miR-4665-3p, hsa-miR-671-5p, hsa-miR-3690, hsa-miR-548j-5p, hsa-miR-891a-5p, hsa-miR-27a-3p, hsa-miR-6130, hsa-miR-6781-3p, hsa-miR-8063, hsa-miR-199b-3p, hsa-miR-6790-5p, hsa-miR-548ba, hsa-miR-548d-3p, hsa-miR-4478, hsa-miR-4328, hsa-miR-378g, hsa-miR-1199-3p, hsa-miR-1976, hsa-miR-449b-3p, hsa-miR-4703-5p, hsa-miR-208a-5p,
hsa-miR-483-5p, hsa-miR-942-5p, hsa-miR-892c-5p, hsa-miR-548t-5p, hsa-miR-3912-5p, hsa-miR-124-3p, hsa-miR-3973, hsa-miR-103b, hsa-miR-3117-3p, hsa-miR-7156-5p, hsa-miR-5697, hsa-miR-29a-5p, hsa-miR-4441, hsa-miR-1263, hsa-miR-4464, hsa-miR-1276, hsa-miR-4285, hsa-miR-513c-5p, hsa-miR-4491, hsa-miR-450a-2-3p, hsa-miR-1321, hsa-miR-4707-5p, hsa-miR-7161-3p, hsa-miR-4774-5p, hsa-miR-1304-3p,
hsa-miR-3176, hsa-miR-129-2-3p, hsa-miR-409-3p, hsa-miR-4289, hsa-miR-4632-5p, hsa-miR-4718, hsa-miR-4756-5p, hsa-miR-28-5p, hsa-miR-1202, hsa-miR-4474-5p, hsa-miR-568, hsa-miR-141-3p, hsa-miR-6892-3p, hsa-miR-4540, hsa-miR-30d-3p, hsa-miR-4262, hsa-miR-539-5p, hsa-miR-3152-3p, hsa-miR-7703, hsa-miR-3913-3p, hsa-miR-7847-3p, hsa-miR-1255b-5p, hsa-miR-6863, hsa-miR-4451, hsa-miR-150-5p,
hsa-miR-450a-1-3p, hsa-miR-5571-5p, hsa-miR-5090, hsa-miR-7978, hsa-miR-3187-3p, hsa-miR-483-3p, hsa-miR-4433b-5p, hsa-miR-4489, hsa-miR-6715b-5p, hsa-miR-4252, hsa-miR-574-5p, hsa-miR-101-5p, hsa-miR-526b-3p, hsa-miR-6733-5p, hsa-miR-6787-5p, hsa-miR-645, hsa-miR-5685, hsa-miR-4433a-3p, hsa-miR-4481, hsa-miR-362-3p, hsa-miR-4639-5p, hsa-miR-6741-3p, hsa-miR-152-3p, hsa-miR-3151-5p, hsa-miR-373-3p,
hsa-miR-3912-3p, hsa-let-7f-2-3p, hsa-miR-3162-3p, hsa-miR-6074, hsa-miR-4727-3p, hsa-miR-573, hsa-miR-3907, hsa-miR-5700, hsa-miR-183-3p, hsa-miR-4422, hsa-miR-3150a-5p, hsa-miR-4731-5p, hsa-miR-6780b-3p, hsa-miR-6791-5p, hsa-miR-500a-5p, hsa-miR-892c-3p, hsa-miR-4728-3p, hsa-miR-3149, hsa-miR-32-3p, hsa-miR-1537-3p, hsa-miR-7844-5p, hsa-miR-2114-3p, hsa-miR-4457, hsa-miR-6865-3p, hsa-miR-9-5p,
hsa-miR-6717-5p, hsa-miR-4720-3p, hsa-miR-8060, hsa-miR-3688-3p, hsa-miR-548aw, hsa-miR-6884-5p, hsa-miR-5094, hsa-miR-205-5p, hsa-miR-4420, hsa-miR-488-5p, hsa-miR-544a, hsa-miR-4763-5p, hsa-miR-548b-3p, hsa-miR-548e-5p, hsa-miR-4765, hsa-miR-6784-5p, hsa-miR-1301-3p, hsa-miR-4684-3p, hsa-miR-6722-3p, hsa-miR-3141, hsa-miR-3194-5p, hsa-miR-7850-5p, hsa-miR-548au-5p, hsa-miR-3157-3p, hsa-miR-4664-3p,
hsa-miR-30c-1-3p, hsa-miR-4699-3p, hsa-miR-4308, hsa-miR-6812-3p, hsa-miR-342-5p, hsa-miR-5009-3p, hsa-miR-301b-3p, hsa-miR-219a-5p, hsa-miR-6080, hsa-miR-1301-5p, hsa-miR-4655-3p, hsa-miR-4759, hsa-miR-1266-3p, hsa-miR-6765-3p, hsa-miR-378d, hsa-miR-1303, hsa-miR-6859-5p, hsa-miR-548v, hsa-miR-6822-5p, hsa-miR-19a-3p, hsa-miR-6890-3p, hsa-miR-6795-3p, hsa-miR-3677-5p, hsa-miR-3155b, hsa-miR-6834-3p,
hsa-miR-6777-3p, hsa-miR-4534, hsa-miR-4277, hsa-miR-150-3p, hsa-miR-3123, hsa-miR-3681-3p, hsa-miR-210-5p, hsa-miR-519b-3p, hsa-miR-107, hsa-miR-6857-3p, hsa-miR-6835-5p, hsa-miR-5585-3p, hsa-miR-5590-3p, hsa-miR-6504-5p, hsa-miR-1270, hsa-miR-887-3p, hsa-miR-3136-5p, hsa-miR-524-3p, hsa-miR-4274, hsa-miR-6076, hsa-miR-548z, hsa-miR-4646-3p, hsa-let-7b-3p, hsa-miR-514b-3p, hsa-miR-581,
hsa-miR-5591-5p, hsa-miR-6734-3p, hsa-miR-3689e, hsa-miR-100-5p, hsa-miR-4752, hsa-miR-1277-5p, hsa-miR-6808-5p, hsa-miR-888-3p, hsa-miR-3159, hsa-miR-8078, hsa-miR-598-3p, hsa-miR-890, hsa-miR-4288, hsa-miR-4290, hsa-miR-6874-5p, hsa-miR-224-3p, hsa-miR-4773, hsa-miR-4670-5p, hsa-miR-4722-3p, hsa-miR-1268a, hsa-miR-8070, hsa-miR-518a-5p, hsa-miR-505-3p, hsa-miR-6083, hsa-miR-6862-3p,
hsa-miR-4693-5p, hsa-miR-3689b-5p, hsa-miR-6794-3p, hsa-miR-4320, hsa-miR-518f-5p, hsa-miR-664a-3p, hsa-miR-4711-3p, hsa-miR-6741-5p, hsa-miR-26a-1-3p, hsa-miR-5007-5p, hsa-miR-6088, hsa-miR-7160-3p, hsa-miR-6731-3p, hsa-miR-3134, hsa-miR-593-5p, hsa-miR-1288-5p, hsa-miR-4514, hsa-miR-3180-3p, hsa-miR-4530, hsa-miR-4758-3p, hsa-miR-197-3p, hsa-miR-7151-5p, hsa-miR-3135b, hsa-miR-6831-5p, hsa-miR-510-5p,
hsa-miR-629-5p, hsa-miR-203b-5p, hsa-miR-548s, hsa-miR-4687-3p, hsa-miR-185-5p, hsa-miR-6830-5p, hsa-miR-6766-5p, hsa-miR-552-3p, hsa-miR-4799-3p, hsa-miR-6819-3p, hsa-miR-7161-5p, hsa-miR-4793-5p, hsa-miR-221-3p, hsa-miR-4685-3p, hsa-miR-3126-5p, hsa-miR-6886-5p, hsa-miR-1278, hsa-miR-34a-5p, hsa-miR-3910, hsa-miR-608, hsa-miR-4276, hsa-miR-374c-3p, hsa-miR-6129, hsa-miR-5699-5p, hsa-miR-548x-3p,
hsa-miR-7107-5p, hsa-miR-4632-3p, hsa-miR-10b-3p, hsa-miR-4537, hsa-miR-548au-3p, hsa-miR-548av-3p, hsa-miR-6744-5p, hsa-miR-193a-5p, hsa-miR-7156-3p, hsa-miR-29c-3p, hsa-miR-3936, hsa-miR-26b-3p, hsa-miR-4653-5p, hsa-miR-3689b-3p, hsa-miR-3167, hsa-miR-548ae-3p, hsa-miR-6752-3p, hsa-miR-148b-5p, hsa-miR-520d-5p, hsa-miR-1343-5p, hsa-miR-29b-1-5p, hsa-miR-8075, hsa-miR-519a-3p, hsa-miR-205-3p, hsa-miR-5692b,
hsa-miR-3606-3p, hsa-miR-3975, hsa-miR-6788-3p, hsa-miR-6889-3p, hsa-miR-4465, hsa-miR-3622a-5p, hsa-miR-125b-2-3p, hsa-miR-4647, hsa-miR-5087, hsa-miR-3943, hsa-miR-3678-3p, hsa-miR-6803-3p, hsa-miR-5192, hsa-miR-505-5p, hsa-miR-6733-3p, hsa-miR-4450, hsa-miR-376c-3p, hsa-miR-671-3p, hsa-miR-6782-3p, hsa-miR-1273h-3p, hsa-miR-6878-5p, hsa-miR-345-3p, hsa-miR-744-3p, hsa-miR-4445-3p, hsa-miR-4508,
hsa-miR-425-5p, hsa-miR-6776-3p, hsa-miR-889-3p, hsa-miR-548x-5p, hsa-miR-3132, hsa-miR-6838-5p, hsa-miR-6760-3p, hsa-miR-675-3p, hsa-miR-3911, hsa-miR-6864-3p, hsa-miR-330-3p, hsa-miR-6742-3p, hsa-miR-1296-5p, hsa-miR-3675-3p, hsa-miR-4735-5p, hsa-miR-128-1-5p, hsa-miR-3928-5p, hsa-miR-4650-3p, hsa-miR-7843-5p, hsa-miR-526b-5p, hsa-miR-3662, hsa-miR-5195-3p, hsa-miR-371b-5p, hsa-miR-1229-3p, hsa-miR-620,
hsa-miR-6736-5p, hsa-miR-650, hsa-miR-301a-3p, hsa-miR-3160-5p, hsa-miR-219a-2-3p, hsa-miR-552-5p, hsa-miR-4468, hsa-miR-4719, hsa-miR-8057, hsa-miR-4444, hsa-miR-92a-1-5p, hsa-miR-3155a, hsa-miR-5190, hsa-miR-4795-3p, hsa-miR-596, hsa-miR-4709-5p, hsa-miR-548am-5p, hsa-miR-4713-3p, hsa-miR-340-3p, hsa-miR-4711-5p, hsa-miR-1307-3p, hsa-miR-1298-5p, hsa-miR-551b-5p, hsa-miR-6855-5p, hsa-miR-4296,
hsa-miR-4280, hsa-miR-5010-3p, hsa-miR-519d-5p, hsa-miR-3129-3p, hsa-miR-3153, hsa-miR-6792-5p, hsa-miR-761, hsa-miR-329-3p, hsa-miR-5002-3p, hsa-miR-511-3p, hsa-miR-6822-3p, hsa-miR-4254, hsa-miR-744-5p, hsa-miR-3918, hsa-miR-6511b-5p, hsa-miR-8088, hsa-miR-3119, hsa-miR-365a-3p, hsa-miR-8069, hsa-miR-1909-5p, hsa-miR-212-5p, hsa-miR-5584-5p, hsa-miR-146b-3p, hsa-miR-130b-5p, hsa-miR-4329,
hsa-miR-486-3p, hsa-miR-4502, hsa-miR-6894-5p, hsa-miR-4746-3p, hsa-miR-302a-5p, hsa-miR-660-3p, hsa-miR-6835-3p, hsa-miR-4778-5p, hsa-miR-6727-3p, hsa-miR-29a-3p, hsa-miR-4749-3p, hsa-miR-3688-5p, hsa-miR-6085, hsa-miR-6793-5p, hsa-miR-7702, hsa-miR-6763-3p, hsa-miR-3942-5p, hsa-miR-6506-5p, hsa-miR-302b-5p, hsa-miR-4316, hsa-miR-4760-5p, hsa-miR-451b, hsa-miR-548f-5p, hsa-miR-1200, hsa-miR-4640-5p,
hsa-miR-6125, hsa-miR-892a, hsa-miR-106a-5p, hsa-miR-6508-5p, hsa-miR-638, hsa-miR-637, hsa-miR-29c-5p, hsa-miR-6801-5p, hsa-miR-181c-3p, hsa-miR-4736, hsa-miR-6860, hsa-miR-4783-3p, hsa-miR-4446-5p, hsa-miR-298, hsa-miR-3173-5p, hsa-miR-1272, hsa-miR-3174, hsa-miR-8073, hsa-miR-33a-5p, hsa-miR-4799-5p, hsa-miR-8056, hsa-miR-513a-5p, hsa-miR-495-5p, hsa-miR-4483, hsa-miR-4745-3p,
hsa-miR-520e-3p, hsa-miR-6795-5p, hsa-miR-548ag, hsa-miR-4279, hsa-miR-6783-3p, hsa-miR-3186-3p, hsa-miR-153-3p, hsa-miR-4662b, hsa-miR-651-3p, hsa-miR-4516, hsa-miR-5688, hsa-miR-4786-5p, hsa-miR-517-5p, hsa-miR-4794, hsa-miR-6089, hsa-miR-6728-3p, hsa-miR-4310, hsa-miR-6778-3p, hsa-miR-4783-5p, hsa-miR-3684, hsa-miR-3713, hsa-miR-3660, hsa-miR-25-3p, hsa-miR-3189-5p, hsa-miR-6869-3p,
hsa-miR-450a-5p, hsa-miR-3158-3p, hsa-miR-4645-5p, hsa-miR-144-5p, hsa-miR-4527, hsa-miR-664a-5p, hsa-miR-4728-5p, hsa-miR-381-3p, hsa-miR-5588-5p, hsa-miR-3131, hsa-miR-4781-3p, hsa-miR-6806-3p, hsa-miR-602, hsa-miR-6894-3p, hsa-miR-4691-3p, hsa-miR-6825-5p, hsa-miR-15a-3p, hsa-miR-216a-5p, hsa-miR-4303, hsa-miR-5591-3p, hsa-miR-4804-3p, hsa-miR-548h-5p, hsa-miR-4452, hsa-miR-8059, hsa-miR-522-3p,
hsa-miR-335-5p, hsa-miR-3670, hsa-miR-557, hsa-miR-5579-3p, hsa-miR-3681-5p, hsa-miR-517b-3p, hsa-miR-500a-3p, hsa-miR-499a-5p, hsa-miR-7109-3p, hsa-miR-548k, hsa-miR-126-5p, hsa-miR-4440, hsa-miR-34a-3p, hsa-miR-1302, hsa-miR-522-5p, hsa-miR-4705, hsa-miR-492, hsa-miR-125a-5p, hsa-miR-4257, hsa-miR-3685, hsa-miR-6133, hsa-miR-5194, hsa-miR-6780a-5p, hsa-miR-6809-3p, hsa-miR-2861,
hsa-miR-544b, hsa-miR-4782-3p, hsa-miR-885-3p, hsa-miR-4667-5p, hsa-miR-2392, hsa-miR-6771-3p, hsa-miR-6778-5p, hsa-miR-486-5p, hsa-miR-3657, hsa-miR-5684, hsa-miR-33b-3p, hsa-miR-6715a-3p, hsa-miR-4691-5p, hsa-miR-3675-5p, hsa-miR-4780, hsa-miR-3916, hsa-miR-4649-5p, hsa-miR-7110-3p, hsa-miR-376a-2-5p, hsa-miR-3663-3p, hsa-miR-186-5p, hsa-miR-1260a, hsa-miR-4660, hsa-miR-3188, hsa-miR-24-2-5p,
hsa-miR-3926, hsa-miR-3937, hsa-miR-548ac, hsa-miR-3928-3p, hsa-miR-3683, hsa-miR-7158-5p, hsa-miR-6747-5p, hsa-miR-6750-3p, hsa-miR-3616-3p, hsa-miR-6740-5p, hsa-miR-548d-5p, hsa-miR-891b, hsa-miR-520a-5p, hsa-miR-4669, hsa-miR-6790-3p, hsa-miR-507, hsa-miR-519a-5p, hsa-miR-942-3p, hsa-miR-6855-3p, hsa-miR-324-3p, hsa-miR-5089-3p, hsa-miR-4777-5p, hsa-miR-196b-5p, hsa-miR-4512, hsa-miR-4766-3p,
hsa-miR-1229-5p, hsa-miR-1249-3p, hsa-miR-455-3p, hsa-miR-5009-5p, hsa-miR-3184-5p, hsa-miR-7113-5p, hsa-miR-7160-5p, hsa-miR-432-3p, hsa-miR-4515, hsa-miR-4804-5p, hsa-miR-7113-3p, hsa-miR-6853-5p, hsa-miR-4438, hsa-miR-185-3p, hsa-miR-200a-3p, hsa-miR-3191-5p, hsa-miR-4761-3p, hsa-miR-7162-3p, hsa-miR-7108-3p, hsa-miR-3140-3p, hsa-miR-4267, hsa-miR-6071, hsa-miR-449c-5p, hsa-miR-5006-3p, hsa-miR-1266-5p,
hsa-miR-6513-5p, hsa-miR-1226-3p, hsa-miR-96-3p, hsa-miR-214-5p, hsa-miR-3689d, hsa-miR-580-5p, hsa-miR-6768-5p, hsa-miR-4476, hsa-miR-3622b-3p, hsa-miR-3974, hsa-miR-6763-5p, hsa-miR-6866-3p, hsa-miR-6744-3p, hsa-miR-3692-5p, hsa-miR-4677-5p, hsa-miR-4738-3p, hsa-miR-126-3p, hsa-miR-6810-3p, hsa-miR-6126, hsa-miR-4699-5p, hsa-miR-550b-2-5p, hsa-miR-4700-5p, hsa-miR-590-5p, hsa-miR-649, hsa-miR-770-5p,
hsa-miR-4743-3p, hsa-miR-1244, hsa-miR-7106-3p, hsa-miR-4643, hsa-miR-4696, hsa-miR-4460, hsa-miR-148a-5p, hsa-miR-548h-3p, hsa-miR-521, hsa-miR-624-3p, hsa-miR-4428, hsa-miR-372-5p, hsa-miR-600, hsa-miR-196a-5p, hsa-miR-3619-5p, hsa-miR-4466, hsa-miR-548ar-3p, hsa-miR-34b-3p, hsa-miR-515-3p, hsa-miR-181d-5p, hsa-miR-4432, hsa-miR-370-3p, hsa-miR-888-5p, hsa-miR-541-5p, hsa-miR-3158-5p,
hsa-miR-936, hsa-miR-4690-5p, hsa-miR-3689c, hsa-miR-3124-3p, hsa-miR-630, hsa-miR-142-5p, hsa-miR-4645-3p, hsa-miR-4306, hsa-miR-664b-3p, hsa-miR-1251-5p, hsa-miR-567, hsa-miR-6821-3p, hsa-miR-494-3p, hsa-miR-4492, hsa-miR-1292-5p, hsa-miR-548o-3p, hsa-miR-5579-5p, hsa-miR-759, hsa-miR-6821-5p, hsa-miR-16-5p, hsa-miR-6756-3p, hsa-miR-219b-3p, hsa-let-7c-5p, hsa-miR-767-5p, hsa-miR-548ah-5p,
hsa-miR-604, hsa-miR-762, hsa-miR-6779-5p, hsa-miR-3671, hsa-miR-376b-3p, hsa-miR-5001-5p, hsa-miR-516a-3p, hsa-miR-200b-3p, hsa-miR-1470, hsa-miR-30e-5p, hsa-miR-6861-3p, hsa-miR-5571-3p, hsa-miR-4324, hsa-miR-2682-5p, hsa-miR-328-3p, hsa-miR-4505, hsa-miR-3183, hsa-miR-6086, hsa-miR-8077, hsa-miR-193b-5p, hsa-miR-514a-3p, hsa-miR-323b-5p, hsa-miR-1306-5p, hsa-miR-6796-3p, hsa-miR-4536-3p,
hsa-miR-6722-5p, hsa-miR-6881-3p, hsa-miR-515-5p, hsa-miR-802, hsa-miR-379-3p, hsa-miR-940, hsa-miR-511-5p, hsa-miR-4659a-5p, hsa-miR-3680-3p, hsa-miR-1255b-2-3p, hsa-miR-9-3p, hsa-miR-6774-3p, hsa-miR-512-5p, hsa-miR-6859-3p, hsa-miR-6747-3p, hsa-miR-4499, hsa-miR-1245b-5p, hsa-miR-1910-3p, hsa-miR-8089, hsa-miR-548y, hsa-miR-3195, hsa-miR-548n, hsa-miR-556-3p, hsa-miR-4529-3p, hsa-miR-548ah-3p,
hsa-miR-4666a-3p, hsa-miR-3922-3p, hsa-miR-425-3p, hsa-miR-4526, hsa-miR-542-5p, hsa-miR-1225-3p, hsa-miR-921, hsa-miR-6875-3p, hsa-miR-1911-5p, hsa-miR-4652-5p, hsa-miR-3150b-5p, hsa-miR-4531, hsa-miR-518c-3p, hsa-miR-4771, hsa-miR-5589-3p, hsa-miR-1911-3p, hsa-miR-6506-3p, hsa-let-7b-5p, hsa-miR-125b-1-3p, hsa-miR-4753-3p, hsa-miR-1183, hsa-miR-4506, hsa-miR-3941, hsa-miR-6752-5p, hsa-miR-448,
hsa-miR-4467, hsa-miR-1271-3p, hsa-miR-618, hsa-miR-590-3p, hsa-miR-4498, hsa-miR-657, hsa-miR-4633-3p, hsa-miR-4275, hsa-miR-642b-5p, hsa-miR-7157-5p, hsa-miR-1225-5p, hsa-miR-3186-5p, hsa-miR-3680-5p, hsa-miR-6075, hsa-miR-378c, hsa-miR-6870-3p, hsa-miR-3938, hsa-miR-4721, hsa-miR-6770-5p, hsa-miR-513b-5p, hsa-miR-4654, hsa-miR-8079, hsa-miR-593-3p, hsa-miR-6514-3p, hsa-miR-8074,
hsa-miR-584-3p, hsa-miR-433-3p, hsa-miR-4258, hsa-miR-551b-3p, hsa-miR-3124-5p, hsa-miR-668-5p, hsa-miR-6072, hsa-miR-6818-5p, hsa-miR-3165, hsa-miR-548ak, hsa-miR-7159-5p, hsa-miR-5694, hsa-miR-27a-5p, hsa-miR-3977, hsa-miR-550b-3p, hsa-miR-188-3p, hsa-miR-1199-5p, hsa-miR-518b, hsa-miR-181a-5p, hsa-miR-6839-5p, hsa-miR-6893-3p, hsa-miR-134-5p, hsa-miR-3117-5p, hsa-miR-485-5p, hsa-miR-6761-5p,
hsa-miR-31-3p, hsa-miR-4260, hsa-miR-6760-5p, hsa-miR-758-5p, hsa-miR-665, hsa-miR-3164, hsa-miR-4730, hsa-miR-7111-5p, hsa-miR-4455, hsa-miR-885-5p, hsa-miR-4786-3p, hsa-miR-6791-3p, hsa-miR-6748-5p, hsa-miR-203b-3p, hsa-miR-4710, hsa-miR-6792-3p, hsa-miR-4300, hsa-miR-99a-5p, hsa-miR-504-3p, hsa-miR-196a-3p, hsa-miR-3162-5p, hsa-miR-2355-3p, hsa-miR-8485, hsa-miR-6856-5p, hsa-miR-3116,
hsa-miR-371a-5p, hsa-miR-4433a-5p, hsa-miR-8061, hsa-miR-6513-3p, hsa-miR-6739-3p, hsa-miR-3617-3p, hsa-miR-153-5p, hsa-miR-6772-3p, hsa-miR-4801, hsa-miR-4646-5p, hsa-miR-6889-5p, hsa-miR-2115-3p, hsa-miR-4535, hsa-miR-561-5p, hsa-miR-4740-3p, hsa-miR-527, hsa-miR-549a-3p, hsa-miR-6782-5p, hsa-miR-2682-3p, hsa-miR-548ap-3p, hsa-miR-181a-3p, hsa-miR-325, hsa-miR-525-3p, hsa-miR-3616-5p, hsa-miR-26a-5p,
hsa-miR-1224-5p, hsa-miR-548i, hsa-miR-490-5p, hsa-miR-5196-3p, hsa-miR-3909, hsa-miR-3128, hsa-miR-652-5p
